# BH3 domain binding (GO:0051434)

Organism: Mus musculus
Source: miEAA, GO Annotations indirect mature

microRNAs (55):
mmu-miR-139-5p mmu-miR-208a-3p mmu-miR-29a-5p mmu-miR-466k mmu-miR-876-5p mmu-miR-497a-5p mmu-miR-883b-3p mmu-miR-804 mmu-miR-3105-3p mmu-miR-467a-5p mmu-miR-27a-3p mmu-miR-181a-5p mmu-miR-499-5p mmu-miR-208b-3p mmu-miR-665-3p mmu-miR-759 mmu-miR-210-3p mmu-miR-195a-5p mmu-miR-466p-5p mmu-miR-3102-3p mmu-miR-1187 mmu-miR-3089-5p mmu-miR-3473c mmu-miR-669d-5p mmu-miR-466d-5p
mmu-miR-767 mmu-miR-503-5p mmu-miR-1195 mmu-miR-17-5p mmu-miR-1904 mmu-miR-29a-3p mmu-miR-3098-3p mmu-miR-34a-5p mmu-miR-344f-3p mmu-miR-204-5p mmu-miR-883a-3p mmu-miR-29b-3p mmu-miR-340-5p mmu-miR-449a-5p mmu-miR-29c-3p mmu-miR-1251-5p mmu-miR-23a-3p mmu-miR-466l-5p mmu-miR-1199-5p mmu-miR-363-5p mmu-miR-5135 mmu-miR-466e-5p mmu-miR-429-3p mmu-miR-3082-5p mmu-miR-466i-5p
mmu-miR-466a-5p mmu-miR-16-5p mmu-miR-425-5p mmu-miR-30e-5p mmu-miR-15a-5p
